pyrimidine nucleotide biosynthetic process
Xenopus tropicalis, Gene Ontology annotations

The chemical reactions and pathways resulting in the formation of a pyrimidine nucleotide, a compound consisting of nucleoside (a pyrimidine base linked to a deoxyribose or ribose sugar) esterified with a phosphate group at either the 3' or 5'-hydroxyl group of the sugar.

Identifier: GO:0006221
Synonyms: pyrimidine nucleotide anabolism; pyrimidine nucleotide biosynthesis; pyrimidine nucleotide formation; pyrimidine nucleotide synthesis
Parent terms: is a pyrimidine nucleotide metabolic process; is a nucleotide biosynthetic process; is a pyrimidine-containing compound biosynthetic process
Child terms with annotated genes: pyrimidine ribonucleotide biosynthetic process (20); pyrimidine deoxyribonucleotide biosynthetic process (6); pyrimidine nucleotide salvage (8)
Aspect: biological process
Evidence codes: IEA electronic annotation

Genes annotated directly: acts upstream of or within, IEA (4):
cmpk1 ctps1 ctps2 umps

Further genes annotated to more specific terms (22):
LOC116407971, dut, nme5, dhodh, uck1, dctd, cad, nme9, nme4, tyms, dtymk, upp2, ak9, nme3, upp1, nme7, uck2, cmpk2, uckl1, nme6, tk1, nme2
